nuclear envelope
Rattus norvegicus, Gene Ontology annotations

The double lipid bilayer that encloses the nucleus, separating its contents from the cytoplasm. It consists of an inner and outer nuclear membrane, with an intermembrane space (20-40 nm wide, also called the perinuclear space) between them. The envelope is supported by the nuclear lamina and contains nuclear pore complexes, which regulate molecular transport.

Identifier: GO:0005635
Parent terms: is a organelle envelope; part of nucleus; part of endomembrane system
Child terms with annotated genes: nuclear envelope lumen (16); nuclear pore (79); nuclear lamina (16); nuclear membrane (273); microtubule organizing center attachment site (12); nuclear membrane protein complex (12)
Aspect: cellular component
Evidence codes: EXP inferred from experiment; IBA biological aspect of ancestor; IDA direct assay; IEA electronic annotation; IMP mutant phenotype; ISO sequence orthology; ISS sequence or structural similarity; NAS non-traceable author statement; TAS traceable author statement

Genes annotated directly (61):
- Tor1a (torsin family 1, member A): is active in, IBA | located in, ISS; IEA; ISO
- Rrm1 (ribonucleotide reductase catalytic subunit M1): located in, IDA PMID:2205248
- Kcnj11 (potassium inwardly-rectifying channel, subfamily J, member 11): located in, IDA PMID:20102598
- Ube2i (ubiquitin-conjugating enzyme E2I): located in, IDA PMID:9497385
- Ryr2 (ryanodine receptor 2): located in, IDA (part of fetal cardiomyocyte; part of cardiac ventricle) PMID:11590243
- Pik3c2g (phosphatidylinositol-4-phosphate 3-kinase, catalytic subunit type 2 gamma): located in, IDA PMID:9516481
- Scgb1a1 (secretoglobin family 1A member 1): located in, IDA PMID:8117444
- Gabrb1 (gamma-aminobutyric acid type A receptor subunit beta1): located in, IDA PMID:20511229
- Lbr (lamin B receptor): is active in, ISO | located in, IDA PMID:8598227; IEA; ISO
- Cybb (cytochrome b-245 beta chain): located in, IDA PMID:21691064
- Nup214 (nucleoporin 214): located in, IDA PMID:9166401; IEA; ISO
- Itpr3 (inositol 1,4,5-trisphosphate receptor, type 3): located in, IDA PMID:15537642
- P2rx7 (purinergic receptor P2X 7): located in, IDA PMID:12422208
- Alox5 (arachidonate 5-lipoxygenase): is active in, IBA | located in, TAS PMID:11468001; IDA PMID:16606359; IEA; ISO
- Alox5ap (arachidonate 5-lipoxygenase activating protein): is active in, IBA | located in, IDA PMID:19075240; ISS; ISO
- Nup93 (nucleoporin 93): located in, IDA PMID:26878725; IEA; ISO
- Ngfr (nerve growth factor receptor): located in, IDA PMID:9521535
- Nup58 (nucleoporin 58): located in, IDA PMID:9795236; IEA; ISO
- Akap6 (A-kinase anchoring protein 6): located in, IDA PMID:10413680; IDA (part of fetal cardiomyocyte; part of cardiac ventricle) PMID:11590243; IDA PMID:15652351; IEA; 1 more
- Dnase1 (deoxyribonuclease 1): located in, ISS; IEA
- Mad1l1 (mitotic arrest deficient 1 like 1): colocalizes with, IEA | located in, IEA; ISO
- Akr7a2 (aldo-keto reductase family 7, member A2): located in, IDA PMID:11597610
- Calr (calreticulin): located in, IDA PMID:20607274; IEA; ISO
- Rae1 (ribonucleic acid export 1): located in, IDA PMID:9256445; IEA; ISO
- Fxr1 (FMR1 autosomal homolog 1): is active in, ISS; ISO | located in, ISS; IEA
- Emd (emerin): located in, IDA PMID:10569247; IEA; ISO
- Ache (acetylcholinesterase): located in, IDA PMID:1133098
- Rtn4 (reticulon 4): located in, ISO; ISS PMID:11126360
- Ranbp2 (RAN binding protein 2): located in, ISO | part of, IEA
- Cav2 (caveolin 2): located in, IDA PMID:20455999
- Si (sucrase-isomaltase): located in, IDA PMID:3536655
- Tyro3 (TYRO3 protein tyrosine kinase): located in, IDA PMID:9175267
- Syne1 (spectrin repeat containing nuclear envelope protein 1): located in, IDA PMID:11792814; IEA; ISO
- Lmnb1 (lamin B1): located in, IDA PMID:20204270; ISO
- Dync1h1 (dynein cytoplasmic 1 heavy chain 1): located in, IDA PMID:8006076
- Ptgs1 (prostaglandin-endoperoxide synthase 1): located in, IDA PMID:12657565
- Rgs7 (regulator of G-protein signaling 7): located in, IDA PMID:11886441
- C12h12orf43 (similar to human chromosome 12 open reading frame 43): located in, ISS; IEA
- Nup42 (nucleoporin 42): colocalizes with, IBA | located in, ISO
- Itpr1 (inositol 1,4,5-trisphosphate receptor, type 1): located in, IDA PMID:16014380; ISO
- Bnip3 (BCL2 interacting protein 3): is active in, IBA | located in, ISS; IEA; ISO
- Spag4 (sperm associated antigen 4): is active in, IBA | located in, ISS; IEA; ISO
- Sts (steroid sulfatase): located in, IDA PMID:2703703
- Pcyt1a (phosphate cytidylyltransferase 1A, choline): located in, IDA PMID:11583989
- Apoe (apolipoprotein E): located in, IDA PMID:2493483
- Nup155 (nucleoporin 155): located in, IDA PMID:15703211; IDA (part of liver) PMID:8458861; IEA; ISO
- Tor1aip1 (torsin 1A interacting protein 1): located in, IDA PMID:7721789; IEA; ISO
- Otulinl (OTU deubiquitinase with linear linkage specificity like): colocalizes with, ISS; IEA | located in, ISS; IEA; ISO
- Clic1 (CLIC family member 1): located in, TAS PMID:15190104; ISO
- Atr (ATR checkpoint kinase): is active in, IEA; ISO | located in, IEA
- Lmna (lamin A/C): located in, IDA PMID:15703219; ISS; IEA; ISO
- Srsf1 (serine and arginine rich splicing factor 1): located in, IDA PMID:26067684
- Pafah1b1 (platelet-activating factor acetylhydrolase 1b, regulatory subunit 1): located in, IDA PMID:18809722; IEA; ISO
- Ptgds (prostaglandin D2 synthase): located in, NAS PMID:11058225
- Nup54 (nucleoporin 54): located in, IDA PMID:8707840; IEA; ISO
- Nup62 (nucleoporin 62): located in, EXP PMID:2190987; IEA; ISO
- Ndel1 (nudE neurodevelopment protein 1-like 1): located in, IMP PMID:18809722
- Elavl4 (ELAV like RNA binding protein 4): located in, IDA PMID:15389607
- Nsmf (NMDA receptor synaptonuclear signaling and neuronal migration factor): located in, IDA PMID:18303947; IEA
- Rrm2 (ribonucleotide reductase regulatory subunit M2): located in, IDA PMID:2205248
- Prom2 (prominin 2): located in, TAS PMID:12446606

Genes annotated directly: located in, ISO (90):
- Aaas (aladin WD repeat nucleoporin)
- Agpat5 (1-acylglycerol-3-phosphate O-acyltransferase 5)
- Ahctf1 (AT hook containing transcription factor 1)
- Anxa11 (annexin A11)
- Atp1b4 (ATPase Na+/K+ transporting family member beta 4)
- Atraid (all-trans retinoic acid-induced differentiation factor)
- Bax (BCL2 associated X, apoptosis regulator)
- Bicd2 (BICD cargo adaptor 2)
- Bin1 (bridging integrator 1)
- Bnip2 (BCL2 interacting protein 2)
- Cbx3 (chromobox 3)
- Cdk2 (cyclin dependent kinase 2)
- Cetn2 (centrin 2)
- Cetn3 (centrin 3)
- Chmp2a (charged multivesicular body protein 2A)
- Chmp4b (charged multivesicular body protein 4B)
- Clip1 (CAP-GLY domain containing linker protein 1)
- Ddx19b (DEAD-box helicase 19B)
- Faf1 (Fas associated factor 1)
- Fancl (FA complementation group L)
- Gle1 (GLE1 RNA export mediator)
- Gmcl1 (germ cell-less 1, spermatogenesis associated)
- Ifi27 (interferon, alpha-inducible protein 27)
- Insr (insulin receptor)
- Irag2 (inositol 1,4,5-triphosphate receptor associated 2)
- Kash5 (KASH domain containing 5)
- Kcnh2 (potassium voltage-gated channel subfamily H member 2)
- Lmnb2 (lamin B2)
- Lmo7 (LIM domain 7)
- LOC134483117 (DNA-directed RNA polymerase II subunit GRINL1A-like)
- LOC134483124 (DNA-directed RNA polymerase II subunit GRINL1A-like)
- LOC134483125 (DNA-directed RNA polymerase II subunit GRINL1A-like)
- LOC134483147 (DNA-directed RNA polymerase II subunit GRINL1A-like)
- LOC134483148 (DNA-directed RNA polymerase II subunit GRINL1A-like)
- LOC134483149 (DNA-directed RNA polymerase II subunit GRINL1A-like)
- LOC134483161 (DNA-directed RNA polymerase II subunit GRINL1A-like)
- LOC134483171 (DNA-directed RNA polymerase II subunit GRINL1A-like)
- LOC134483182 (DNA-directed RNA polymerase II subunit GRINL1A-like)
- LOC134483184 (DNA-directed RNA polymerase II subunit GRINL1A-like)
- LOC134483213 (DNA-directed RNA polymerase II subunit GRINL1A-like)
- LOC134483217 (DNA-directed RNA polymerase II subunit GRINL1A-like)
- LOC134483230 (DNA-directed RNA polymerase II subunit GRINL1A-like)
- LOC134483254 (DNA-directed RNA polymerase II subunit GRINL1A-like)
- LOC134483256 (DNA-directed RNA polymerase II subunit GRINL1A-like)
- LOC134483257 (DNA-directed RNA polymerase II subunit GRINL1A-like)
- LOC134483481 (DNA-directed RNA polymerase II subunit GRINL1A-like)
- LOC134483489 (DNA-directed RNA polymerase II subunit GRINL1A-like)
- LOC134483490 (DNA-directed RNA polymerase II subunit GRINL1A-like)
- LOC134483577 (DNA-directed RNA polymerase II subunit GRINL1A-like)
- LOC134483586 (DNA-directed RNA polymerase II subunit GRINL1A-like)
- LOC134483598 (DNA-directed RNA polymerase II subunit GRINL1A-like)
- LOC134483601 (DNA-directed RNA polymerase II subunit GRINL1A-like)
- Majin (membrane anchored junction protein)
- Mapk3 (mitogen activated protein kinase 3)
- Mcm3ap (minichromosome maintenance complex component 3 associated protein)
- Mtor (mechanistic target of rapamycin kinase)
- Nav3 (neuron navigator 3)
- Ndc1 (NDC1 transmembrane nucleoporin)
- Nup107 (nucleoporin 107)
- Nup153 (nucleoporin 153)
- Nup160 (nucleoporin 160)
- Nup35 (nucleoporin 35)
- Nup37 (nucleoporin 37)
- Nup43 (nucleoporin 43)
- Nup50 (nucleoporin 50)
- Nup85 (nucleoporin 85)
- Nup88 (nucleoporin 88)
- Osbpl6 (oxysterol binding protein-like 6)
- Pla2g4c (phospholipase A2 group IVC)
- Polr2m (RNA polymerase II subunit M)
- Pom121 (POM121 transmembrane nucleoporin)
- Prkcz (protein kinase C, zeta)
- Rangap1 (RAN GTPase activating protein 1)
- Rbm15 (RNA binding motif protein 15)
- Sec13 (SEC13, nuclear pore and COPII component)
- Shisa5 (shisa family member 5)
- Sirt1 (sirtuin 1)
- Slc2a9 (solute carrier family 2 member 9)
- Spdya (speedy/RINGO cell cycle regulator family member A)
- Sun3 (Sad1 and UNC84 domain containing 3)
- Syne3 (spectrin repeat containing, nuclear envelope family member 3)
- Tmem120a (transmembrane protein 120A)
- Tmem201 (transmembrane protein 201)
- Tor1b (torsin family 1, member B)
- Trpc2 (transient receptor potential cation channel subfamily C member 2)
- Uaca (uveal autoantigen with coiled-coil domains and ankyrin repeats)
- Ube2m (ubiquitin-conjugating enzyme E2M)
- Xndc1n (XRCC1 N-terminal domain containing 1, N-terminal like)
- Zc3hc1 (zinc finger, C3HC-type containing 1)
- Zftraf1 (zinc finger TRAF-type and ring finger containing 1)

Genes annotated directly: located in, ISS; ISO (4):
Pola1 Ctdnep1 Gper1 Nrm

Genes annotated directly: located in, IEA; ISO (39):
Agpat3, Anxa7, Bnip3l, Calr3, Cenpf, Clgn, Dhrs2, Dst, Golt1a, Gpx4, Kpnb1, Mns1, Npc1, Nucb2, Nup133, Nup188, Nup205, Nup210, Nup98, Parp1, Parp11, Rab40b, Rac2, Rbm15b, Rogdi,
Rtcb, S100a6, Seh1l, Smpd4, Sun2, Terb1, Terb2, Tmem170a, Tmpo, Tnks2, Tnpo3, Vrk2, Wdfy3, Zmpste24

Genes annotated directly: is active in, IBA | located in, IEA; ISO (7):
Sun1 Plpp7 Nemp1 Slc22a18 Chmp7 Lemd3 Syne2

Genes annotated directly: located in, IEA (11):
Rnf43 Lrrc59 Tor1aip2 Nup62cl Rnf180 AABR07021955.1 Syne4 Tnmd Rasl2-9 Oit3 1700009N14Rikl

Genes annotated directly: is active in, IBA | located in, ISO (4):
- Ltc4s (leukotriene C4 synthase)
- Lmntd1 (lamin tail domain containing 1)
- Mtmr6 (myotubularin related protein 6)
- Parp16 (poly (ADP-ribose) polymerase family, member 16)

Genes annotated directly: is active in, IBA (17):
- Ipo9 (importin 9)
- Tor2a (torsin family 2, member A)
- Ipo7 (importin 7)
- Mgst3 (microsomal glutathione S-transferase 3)
- Parp8 (poly (ADP-ribose) polymerase family, member 8)
- Chmp5 (charged multivesicular body protein 5)
- Chmp4c (charged multivesicular body protein 4C)
- Sun5 (Sad1 and UNC84 domain containing 5)
- Mgst2 (microsomal glutathione S-transferase 2)
- Ipo8 (importin 8)
- Tor4a (torsin family 4, member A)
- Nemp2 (nuclear envelope integral membrane protein 2)
- Tor3a (torsin family 3, member A)
- Ipo13 (importin 13)
- Mgst3l1 (microsomal glutathione S-transferase 3 like 1)
- Chmp4bl1 (chromatin modifying protein 4B-like 1)
- Parp6 (poly (ADP-ribose) polymerase family, member 6)

Genes annotated directly: located in, ISS; IEA; ISO (24):
- Abcf1 (ATP binding cassette subfamily F member 1)
- Banf1 (barrier to autointegration nuclear assembly factor 1)
- Bnip1 (BCL2 interacting protein 1)
- Brox (BRO1 domain and CAAX motif containing)
- Dctn1 (dynactin subunit 1)
- Des (desmin)
- Ebp (EBP, cholestenol delta-isomerase)
- Ist1 (IST1 factor associated with ESCRT-III)
- Itsn1 (intersectin 1)
- Mlip (muscular LMNA-interacting protein)
- Mta1 (metastasis associated 1)
- Napepld (N-acyl phosphatidylethanolamine phospholipase D)
- Nell1 (neural EGFL like 1)
- Nxf1 (nuclear RNA export factor 1)
- Pgrmc2 (progesterone receptor membrane component 2)
- Pla2g4a (phospholipase A2 group 4A)
- Plaat3 (phospholipase A and acyltransferase 3)
- Plpp6 (phospholipid phosphatase 6)
- Ran (RAN, member RAS oncogene family)
- Sigmar1 (sigma non-opioid intracellular receptor 1)
- Tmem209 (transmembrane protein 209)
- Tmem33 (transmembrane protein 33)
- Tpr (translocated promoter region, nuclear basket protein)
- Ubxn4 (UBX domain protein 4)

Further genes annotated to more specific terms (239):
Adra1a Adra1b Ak9 Ambp Anxa4 Apc App Aqp1 Arl6ip6 Atp2a3 Bche Bcl2 Bcl2l1 Bcl2l10 Bok Brip1 C9orf72 Cacybp Canx Casc3 Cask Ccar1 Ccnd1 Ccnd2 Ccni
Cd2ap Cd38 Cdk4 Cemip Cenpv Cept1 Cers2 Chmp1a Chmp1b Chmp2b Chmp3 Chmp6 Clk1 Clmn Cmtm3 Cnep1r1 Cpne1 Cptp Cst3 Ctnnb1 Cuedc2 Dhcr7 Dhx37 Disp3 Dmpk
Dnajb12 Dnajb14 Dnajb2 Dnajc1 Dpy19l2 Dtl Dtx2 Dusp2 Dux4 Ednra Ednrb Efcc1 Egfr Ei24 Eif5a Eif6 Eno1 ENSRNOG00000063631 ENSRNOG00000064148 Eny2 Epc1 Erbin Ern1 Fam169a Fam209a
Fzr1 Gch1 Gchfr Get4 Ghrhr Gle1l1 Gnaq Gpr3 Grk5 Grm5 Gsto1 Gtf3c3 Habp4 Hax1 Hlcs Hmga1 Hpn Hsd11b1 Huwe1 Iffo1 Igf2r Il15ra Inpp4a Ints2 Ipo5
Itprip Kcnh1 Kdr Klhdc2 Kpna2 Kpna2l1 Lemd2 LOC120102380 Lpin1 Lrpprc Lypla1 Maco1 Mad2l1 Mad2l1bp Mindy3 Mrtfa Mtdh Mvp Mx1 Mx2 Myo6 Myof Myorg Narf Nat8f3
Nlrp6 Noc4l Nos1 Nos1ap Npr1 Nr4a1 Nradd Nrxn1 Nsf Nudt1 Nup210l Nutf2 Nutf2l1 Nxf2 Nxf3 Nxf7 Nxt1 Nxt2 Osbpl3 Osbpl8 P2rx6 Pak1 Pak5 Pcid2 Pcna
Phf11 Phf20 Phlpp1 Plaat1 Plcb1 Plrg1 Pml Pom121l2 Prickle1 Prkg2 Prr14 Psen1 Psen2 Ptger3 Ptger4 Ptges Ptgs2 Ptpn2 Qrich2 Ranbp3 Ranbp3l Rasa1 Rbmx2 Repin1 Retsat
Rif1 Rnf13 Rnf220 Rnf6 Rtel1 Ruvbl1 Scrn1 Sdcbp Senp2 Sephs1 Setbp1 Slc22a3 Slc30a1 Slc52a3 Slc75a1 Smad1 Smad3 Smox Snca Snupn Sorl1 Sort1 Spast Spata46 Stau2
Stx1a Stx1b Sumo1 Suv39h1 Taf3 Tbc1d20 Tet1 Tmc6 Tmc8 Tmco5a Tmem109 Tmem120b Tmem147 Tmem168 Tmem176b Tmem18 Tmem38a Tmem43 Tmem53 Tmem97 Tmx4 Tnrc18 Tra2b Trappc2 Trim27
Tubb3 Tubb4a Tubb4b Tubb5 Tubb6 Txlng Ugt2b34l1 Unc50 Vapa Wtap Xpc Xpo7 Xpot Zfp354c
